stem cell population maintenance
Gallus gallus, Gene Ontology annotations

The process by which an organism or tissue maintains a population of stem cells of a single type. This can be achieved by a number of mechanisms: stem cell asymmetric division maintains stem cell numbers; stem cell symmetric division increases them; maintenance of a stem cell niche maintains the conditions for commitment to the stem cell fate for some types of stem cell; stem cells may arise de novo from other cell types.

Identifier: GO:0019827
Parent terms: is a multicellular organismal process; is a maintenance of cell number
Child terms with annotated genes: germ-line stem cell population maintenance (1); somatic stem cell population maintenance (5); neuronal stem cell population maintenance (10)
Aspect: biological process
Evidence codes: IBA biological aspect of ancestor; IEA electronic annotation; ISS sequence or structural similarity

Genes annotated directly (6):
- BSX (brain specific homeobox): involved in, IBA
- METTL14 (methyltransferase like 14): involved in, ISS
- TCF15 (transcription factor 15 (basic helix-loop-helix)): involved in, ISS
- CDC73 (cell division cycle 73): involved in, IEA; ISS
- NANOG (Nanog homeobox): involved in, IBA; ISS
- LIN28A (lin-28 homolog A): involved in, IEA; ISS

Genes annotated directly: involved in, IEA (13):
- A0A8V0YHD2
- ASCL2 (achaete-scute family bHLH transcription factor 2)
- CTR9 (CTR9 homolog, Paf1/RNA polymerase II complex component)
- DIS3L2 (DIS3 like 3'-5' exoribonuclease 2)
- FZD7 (frizzled class receptor 7)
- GNL3 (G protein nucleolar 3)
- LEO1 (LEO1 homolog, Paf1/RNA polymerase II complex component)
- MTF2 (metal response element binding transcription factor 2)
- PAF1 (PAF1 homolog, Paf1/RNA polymerase II complex component)
- PHF19 (PHD finger protein 19)
- RTF1 (RTF1 homolog, Paf1/RNA polymerase II complex component)
- ZCCHC11 (zinc finger CCHC-type containing 11)
- ZIC3 (Zic family member 3)

Further genes annotated to more specific terms (14):
HESC CDH2 REST A0A8V0YYM3 NOTCH1 MMP24 ZFP36L2 NOG PROX1 HES1 HES5B JAG1 DLL1 NR5A2
